Organism: Homo sapiens
Source: ChEA3 tissue library, liver
Content: genes co-expressed with the factor in samples of this tissue

Co-expressed genes (300):
HOXB6 FOXD1 TMEM35A PIANP LRRC17 CHN1 UCHL1 PAMR1 TIMP2 NALF1 GALNT5 FOXF1 TUBA1A ANO4 GDF5 PPM1AP1 TPM2 LPAR1 NTM BDKRB2 FRMD6 CTHRC1 TRHDE LRRN4CL TBX2
SYT11 DNAI3 FZD6 SMIM43 GAS6 ADGRB2 EPHB2 FOXL1 SOCS5 TWIST2 GLT8D2 LTBP1 SMAD3 LOXL1 MAP1A NES GLI2 SHC3 CSDC2 MAMDC2 NXPE3 TWSG1 GJA3 C14orf132 CACNG7
PARVA RP11-579D7.8 COL1A1 DKK3 CAMK1G SEPTIN11 WNT5B ADAM19 PDE5A RGMB HOXB3 SIX1 TSHZ3 CEND1 LTBP2 CORO2B PXDN KITLG CLIP3 ABCC1 EDIL3 FZD2 EYA4 PRSS12 MARCHF4
LGALS1 CHRM2 SYNC EMILIN1 FZD7 COL12A1 TBX5 SIX4 CDKN1A RP11-404P21.8 HRH1 FMN1 PALLD WLS AK5 COL6A1 ARMC9 FMN2 ITGA2 TAGLN TMEM237 PCDHGC3 DDR2 TENM4 PEA15
TRBV5-8 RP11-598D12.4 F2R KIRREL1 TMEM158 LOXL2 PCDH18 TCEAL7 HOXB8 EFEMP2 NID2 UACA FSTL1 AL022397.1 PRDM8 SVIL RGS20 CD44 MYLK ALDH1L2 C11orf87 MAP4 COL5A2 SGCB CKAP4
ANXA5 SHANK1 GPSM1 FAP FAM131B TMTC1 BDKRB1 ATP6V0CP3 TRIM62 CSPG4 FHOD1 FAM171A2 PCDHGA12 FAIM2 GREM1 RTN4 RP11-64K10.1 LAYN CNTNAP1 AC006987.4 PLCB4 F2RL2 ADAMTS14 ASPH REEP2
MDGA1 DSEL BDNF ACTG2 RPL7AP28 KCNK2 MYL9 NFIX SCARA3 UBTD1 ZNF469 MMP14 AXL DZIP1 CBARP EHD2 PCDHGA11 ADAM9 CPT1C PKD2 MTCL3 FGF5 TRPA1 RP11-73M18.2 MICAL2
CPA4 POPDC1 GPR176 ADGRA2 FRMD5 P2RX6 DCBLD2 RP11-989E6.13 DNAJC18 NIPAL3 CCDC136 PKM P3H3 NCS1 SEPTIN2 APCDD1L AFAP1 SYDE1 GLIS1 NLGN2 NAT14 GPX8 SFRP1 MRC2 SMURF2
CAVIN1 PRKCA TPBG FGF2 PLPPR4 VOPP1 RP11-178C3.8 TNFRSF19 HOXA5 INA AC008522.1 C8orf48 CHPF2 SACS PAPPA GNA12 HIC1 SLC6A15 SSC5D PGM5P4 FJX1 TAGLN3 ARHGAP23 SGIP1 CALU
NRK ANGPTL2 RP11-686D22.7 PCDHGB5 C1orf216 DIRAS1 KIRREL3 SNPH SH3PXD2A SLC20A1 TMEM240 DBIL5P CAVIN3 PCDHGB3 GAL3ST4 MRGPRF IGFBP6 MEIS3 DBN1 ARMCX2 NIBAN2 NAV1 VIM ULBP3 CDH13
HOXB4 VEGFC CLUHP10 COL1A2 HOXB2 ADAMTS12 SCARF2 NSF TRAM2 FKBP9 ARHGAP22 TRERF1 RAI14 CLIC4 GYG1 EPHX4 FKBP10 KCND2 DRAM1 PRNP KIAA0408 AC006987.6 PFN2 TNFRSF11B SH3RF3
SNCB LIMA1 SEMA7A CDK15 LARP6 PDLIM4 SPRED3 HTR7P1 PCDHGA4 OLFML2A PCDHGB7 PHLDA3 COL16A1 CAVIN4 SV2A CNIH2 AP2M1 NRP1 NUDT11 ZFP69B EID1 VASN CACNB3 CACNA2D1 ADAMTSL1

Transcription factor: HOXB5 (homeobox B5)
